Transcription factor: ZSCAN18 (zinc finger and SCAN domain containing 18)
Species: Homo sapiens
Database: ChEA3 tissue library, brain
Content: genes co-expressed with the factor in samples of this tissue

Co-expressed genes (300):
GDI1 SLC22A17 APLP1 APBB1 PDZD4 MAPK8IP3 TMEM59L KIFC2 KIF1A IGSF8 DNAJB2 BRSK1 ADGRB2 ATN1 MAPK8IP1 SCAMP5 ACAP3 CLSTN3 FKBP8 ADGRL1 CLIP2 NISCH SEPTIN5 GRK2 THRA
HDAC5 CLIP3 GNAO1 WBP2 NRXN2 JPH4 GPR162 PNCK SV2A KLC2 PPP2R5B DLG4 MINK1 KNDC1 TOM1L2 RUSC2 EEF1A2 NLGN2 NYAP1 LMTK3 FAM131B ABCA3 PSD CLSTN1 MTSS2
GABBR1 TPPP GGT7 MAPT ENO2 ZER1 PRRT2 GIT1 TLE5 MLLT6 PIP5K1C SBF1 PALM ITM2C ATP1A3 ARHGEF4 DMTN SGSM2 TNK2 NDRG4 MEGF8 JPH3 RUSF1 ATP6AP1 LENG8
MAPRE3 PLD3 MAP3K10 RUNDC3A NCDN EVI5L B4GAT1 HIP1R PPFIA3 RP5-1187M17.10 SRCIN1 CEP170B AGAP3 SUN2 ABCA2 HID1 IQSEC1 LRRC4B CTIF TNPO2 TMEM151B CALCOCO1 SLC8A2 CNTNAP1 SYNGR1
BIN1 ABTB1 GRINA SNPH RAB3A DIRAS1 MAPK8IP2 MCF2L B3GAT1 SEZ6L2 ASPNAT SYN1 FAIM2 DNM1 PKD1 YPEL3 SREBF2 LMTK1 FBXL16 SYT7 PSAP UNC5A LGI3 SEPTIN3 GRIK5
PNPLA6 CACNG7 TUBB4A GNB1 SIRPA RGS11 NRBP2 STXBP1 CD99L2 ADAM11 BTBD2 TMEM151A OGDHL PRKAR1B ARHGAP23 IQSEC3 PHF1 MAST1 ROGDI RHBDL1 GSK3A SNRNP70 VAMP2 MADD ACO2
FBXO41 ATP6V1G2 TUBGCP6 PDIA2 LHFPL4 DGKZ KCNAB2 CBX7 TESK1 SCAF1 APP TBKBP1 ATP6V0A1 ARHGEF25 ITPK1 KCNJ9 TMCC2 DKK3 BEGAIN PITPNM1 ZBTB4 LY6H SPRYD3 CIC CADM4
SLC6A1 ABHD8 PTK2B GOLGA7B SHISA7 PHYHIP MAN2A2 SNCB ATP13A2 MT-ND2 FBXO44 STX1B ANAPC2 PRKCG SPTBN2 PEA15 SPOCK2 PTGDS PPP1R12C HCN2 NPDC1 PIANP MT-ND3 CAMTA2 SLC17A7
SHISA4 CTSF NEURL1 CAMK2B REEP2 SLC12A5 ATP6V0E2 SH3GLB2 PACSIN1 DNAJC5 RAP1GAP ADAP1 DPP7 RTN1 TMEM63C NSMF MGAT3 ST6GALNAC6 DAB2IP PRRT1 AJM1 SYT13 DCTN1 PPP2R2C NDRG2
PTPRN TMEM94 RIMS3 PHLDB1 NDFIP1 IQSEC2 STMN3 MAP1LC3A PRRC2A ADORA1 PPP1R9B ADD1 MGRN1 LYNX1 PNMA8B CPLX2 MEF2D SLC6A17 SYP DUSP8 SLC25A23 TTBK1 EPB41L1 NAPA NUMA1
PIP4K2B FAM107A KIF5A SCRT1 AC255361.1 KLC1 PLEKHM2 CEND1 PRKCZ NOXA1 USP20 PSD2 DTX3 TAOK2 CHGA SLC6A7 NPTXR ABR GPRC5B GNAS TMEM130 PCSK1N HR EPHB6 PLXNB1
IRF2BP1 GABARAPL1 RPH3A SARAF SULT4A1 CELF5 NEURL4 SNAP91 PRNP KCNC3 TERF2IP RAB6B CPE ZMIZ2 PLPPR2 RHOB PLEKHB1 KLHDC3 KIF3C CALY CRY2 TOLLIP PRR36 CDK18 PI4KA
